ZNF85 (Homo sapiens): relations recorded in curated interaction databases

ZNF85 interacts with CEP76 (IntAct/BioGRID) [PMID 25416956]; DTX2 (IntAct/BioGRID) [PMID 32296183]; FHL2 (IntAct/BioGRID) [PMID 32296183]; MAX (BIND) [PMID 12808131]; MYC (BIND) [PMID 12808131]; SET (IntAct/BioGRID) [PMID 32296183]; TAF1 (BIND) [PMID 12808131]; TRIM28 (IntAct/BioGRID) [PMID 28514442, 33961781]; YY1 (IntAct/BioGRID) [PMID 32296183]; ZNF417 (IntAct/BioGRID) [PMID 32296183].